Organism: Homo sapiens
Source: miEAA, miRWalk GO mature

microRNAs (30):
hsa-let-7b-5p, hsa-let-7e-5p, hsa-miR-1-3p, hsa-miR-1180-3p, hsa-miR-130b-3p, hsa-miR-148a-3p, hsa-miR-149-5p, hsa-miR-155-5p, hsa-miR-186-5p, hsa-miR-193b-3p, hsa-miR-200a-3p, hsa-miR-20a-5p, hsa-miR-21-5p, hsa-miR-24-3p, hsa-miR-26b-5p, hsa-miR-320a-3p, hsa-miR-324-3p, hsa-miR-324-5p, hsa-miR-331-3p, hsa-miR-346, hsa-miR-34a-5p, hsa-miR-361-5p, hsa-miR-378a-5p, hsa-miR-423-3p, hsa-miR-454-3p,
hsa-miR-615-3p, hsa-miR-760, hsa-miR-769-5p, hsa-miR-92a-3p, hsa-miR-92b-3p

microRNA set: GO0030234 enzyme regulator activity
